Myeloperoxidase deficiency
Homo sapiens, Orphanet rare diseases and associated genes

A rare primary immunodeficiency due to a defect in innate immunity characterized by a marked decrease or absence of myeloperoxidase activity in neutrophils and monocytes. Clinically, most patients are asymptomatic. Occasionally, severe infectious complications may occur, particularly recurrent candida infections, being especially severe in the setting of comorbid diabetes mellitus.

Identifier: ORPHA:2587
Parent terms: is a Non-syndromic congenital phagocyte functional defect

Associated genes (1):
- MPO (myeloperoxidase): disease-causing germline mutation(s), PMID:7904599
